# mammary gland branching involved in pregnancy

Organism: Homo sapiens
Source: miEAA, miRPathDB GO Biological process mature

microRNAs (7):
hsa-miR-125b-5p, hsa-miR-205-5p, hsa-miR-548ac, hsa-miR-548bb-3p, hsa-miR-548d-3p, hsa-miR-548h-3p, hsa-miR-548z
